sodium-independent organic anion transport
Homo sapiens, Harmonizome dataset GO Biological Process Annotations

The directed, sodium-independent, movement of organic anions into, out of or within a cell, or between cells, by means of some agent such as a transporter or pore. (Gene Ontology, GO_0043252)

Link: http://amigo.geneontology.org/amigo/term/GO:0043252
Set type: biological process
Association: gene-biological process associations from curated gene annotations
Measurement: association by literature curation

Genes (13):
SLCO1B1 SLCO4C1 SLCO2A1 SLCO4A1 SLC22A9 AVP SLCO2B1 ALB SLCO1B3 SLCO3A1 SLCO1A2 SLC22A6 SLCO1C1
